GO term: L-tryptophan catabolic process
Species: Candida parapsilosis CDC317
Database: Gene Ontology annotations
Description: The chemical reactions and pathways resulting in the breakdown of L-tryptophan.
Identifier: GO:0006569
Synonyms: tryptophan breakdown; tryptophan catabolism; tryptophan degradation
Parent terms: is a amino acid catabolic process; is a aromatic amino acid catabolic process; is a indole-containing compound catabolic process; is a proteinogenic amino acid catabolic process
Aspect: biological process
Evidence codes: IEA electronic annotation

Genes annotated directly (2):
- CPAR2_100040 (dioxygenase): acts upstream of or within, IEA
- CPAR2_207220 (kynureninase): acts upstream of or within, IEA
